Gene set: GOMF_MONOCARBOXYLIC_ACID_TRANSMEMBRANE_TRANSPORTER_ACTIVITY
Species: Mus musculus
Database: MSigDB 2026.2.Mm, GO molecular function
Description: monocarboxylic acid transmembrane transporter activity
Exact source: GO:0008028

Members (54):
Slc16a7 Slc22a29 Slc22a28 Slc22a19 Slc6a8 Slc5a8 Slc22a30 Slc5a12 Slc27a1 Fabp1 Slc16a8 Fabp5 Slc16a9 Tspo2 Slc16a13 Fabp3 Slc27a5 Slc27a4 Cd36 Mpc2 Ucp2 Slc25a35 Slc16a1 Slc16a11 Slc16a5
Slc22a26 Slc16a3 Slc16a12 Slco1a5 Slc22a13 Fabp2 Slc16a6 Slc6a11 Slc2a1 Slc16a14 Slc5a6 Slc6a12 Abcc1 Abcd4 Slc22a27 Slc16a4 Slc27a6 Mpc1 Abcg2 Fabp4 Abcd3 Mfsd2a Slc27a2 Slc6a13 Abcd1
Slc43a3 Slc17a5 Abcd2 Slc26a6
